regulation of mitochondrial ATP synthesis coupled proton transport
Rattus norvegicus, Gene Ontology annotations

Any process that modulates the frequency, rate or extent of mitochondrial ATP synthesis coupled proton transport.

Identifier: GO:1905706
Parent terms: is a regulation of ATP biosynthetic process
Regulates: regulates proton motive force-driven mitochondrial ATP synthesis
Child terms with annotated genes: negative regulation of mitochondrial ATP synthesis coupled proton transport (1)
Aspect: biological process
Evidence codes: IBA biological aspect of ancestor; IEA electronic annotation; ISO sequence orthology; ISS sequence or structural similarity

Genes annotated directly (3):
- Antkmt (adenine nucleotide translocase lysine methyltransferase): involved in, IBA
- Atpsckmt (ATP synthase c subunit lysine N-methyltransferase): involved in, ISS; IBA; IEA; ISO
- Dnajc30 (DnaJ heat shock protein family (Hsp40) member C30): involved in, ISO

Further genes annotated to more specific terms (1):
Atp5if1
